Set: positive regulation of i-kappab kinase/nf-kappab signaling
Species: Homo sapiens
Database: Harmonizome dataset GO Biological Process Annotations
Description: Any process that activates or increases the frequency, rate or extent of I-kappaB kinase/NF-kappaB signaling. (Gene Ontology, GO_0043123)
Link: http://amigo.geneontology.org/amigo/term/GO:0043123
Set type: biological process
Association: gene-biological process associations from curated gene annotations
Measurement: association by literature curation

Genes (170):
C18orf32, CLEC6A, MAP3K7, CTNNB1, MAVS, IRAK4, ZDHHC13, LGALS9, IL23A, LGALS1, LPAR1, IL18, MIER1, FADD, APOL3, IL12B, ABL1, BIRC3, TRIM62, IRAK1, PRKD1, PINK1, PLEKHG5, ECT2, CASP10,
RPS27A, MID2, CCDC22, S100A12, TRIP6, RNF31, IKBKB, PIM2, TNFSF11, TRIM13, IRF3, NDFIP1, FLNA, CC2D1A, IKBKE, TRAF6, S100A13, PRKN, REL, SHISA5, CASP1, PELI2, TLR9, BIRC2, MAP3K3,
RIPK1, PLK2, HMOX1, IKBKG, TRIM32, BCL10, PRKCB, GOLT1B, WLS, EDA, LTF, TSPAN6, RELA, TNFRSF1A, GJA1, TRIM22, MIB2, NDFIP2, NUP62, TBK1, CCL21, SLC35B2, BST2, EEF1D, NOD2,
MALT1, TRIM8, CARD9, TNFSF10, TMEM9B, TRADD, ABL2, TERF2IP, VAPA, FASLG, CASP8, LURAP1, HTR2B, CD27, SHARPIN, TICAM1, UBB, RHOA, CD36, EDAR, SLC20A1, CARD11, CXXC5, CFLAR, TRAF3IP2,
TRIM38, LITAF, GPRC5B, CHUK, TLR2, TRAF5, TLR3, PPP5C, LTBR, ADIPOQ, RIPK2, BRD4, UNC5CL, CCR7, GREM1, MUL1, TNIP2, FYN, SECTM1, RBCK1, TLR4, IL1B, MAP3K14, ZDHHC17, TLR6,
CCL19, S100B, UBD, UBA52, AJUBA, S100A4, UBC, TFG, F2R, MYD88, DDRGK1, F2RL1, TNFRSF10B, PELI1, NEK6, TRIM5, SLC44A2, TIRAP, ATP2C1, PRKCE, CANT1, CTH, TNF, PPM1A, TMEM101,
IL18R1, IL1A, FKBP1A, TGM2, SPHK1, TMED4, TAB2, UBE2N, PTGS2, ANKRD17, CD40, TNFRSF19, NLRP12, RHOC, TLR7, ECM1, TRIM25, TNFSF14, NOD1, MTDH
